# RANBP3

Organism: Homo sapiens
Source: miEAA, miRTarBase mature

microRNAs (3):
- hsa-miR-218-5p
- hsa-miR-455-3p
- hsa-miR-192-5p
